microRNA set: phosphatidylinositol-3,5-bisphosphate 5-phosphatase activity (GO:0043813)
Species: Homo sapiens
Database: miEAA, GO Annotations indirect mature

microRNAs (160):
hsa-miR-4768-5p, hsa-miR-4789-3p, hsa-miR-4430, hsa-miR-301b-3p, hsa-miR-1273h-5p, hsa-miR-6890-3p, hsa-miR-744-3p, hsa-miR-4476, hsa-miR-7977, hsa-miR-6876-5p, hsa-miR-6883-5p, hsa-miR-6873-3p, hsa-miR-6884-3p, hsa-miR-509-5p, hsa-miR-8485, hsa-miR-503-5p, hsa-miR-100-5p, hsa-miR-3135b, hsa-miR-6884-5p, hsa-miR-3606-5p, hsa-miR-106b-5p, hsa-miR-30b-3p, hsa-miR-505-5p, hsa-miR-5688, hsa-miR-93-5p,
hsa-miR-15b-5p, hsa-miR-149-3p, hsa-miR-7-1-3p, hsa-miR-1184, hsa-miR-6811-3p, hsa-miR-7151-3p, hsa-miR-1251-3p, hsa-miR-4252, hsa-miR-4524a-5p, hsa-miR-5692b, hsa-miR-410-3p, hsa-miR-374b-5p, hsa-miR-16-5p, hsa-miR-4418, hsa-miR-8079, hsa-miR-214-5p, hsa-miR-4668-5p, hsa-miR-127-5p, hsa-miR-495-3p, hsa-miR-504-3p, hsa-miR-378a-3p, hsa-miR-4722-3p, hsa-miR-32-5p, hsa-miR-325, hsa-miR-7974,
hsa-miR-19a-3p, hsa-miR-122-5p, hsa-miR-301a-3p, hsa-miR-335-5p, hsa-miR-3913-5p, hsa-miR-382-5p, hsa-miR-6733-5p, hsa-miR-26a-5p, hsa-miR-4279, hsa-miR-3666, hsa-miR-4423-5p, hsa-miR-454-3p, hsa-miR-1304-3p, hsa-miR-374a-5p, hsa-miR-6838-5p, hsa-miR-6889-3p, hsa-miR-6768-3p, hsa-miR-6785-5p, hsa-miR-30c-2-3p, hsa-miR-509-3-5p, hsa-miR-3122, hsa-miR-8062, hsa-miR-6778-3p, hsa-miR-6501-5p, hsa-miR-646,
hsa-miR-6739-5p, hsa-miR-6809-3p, hsa-miR-4438, hsa-miR-7106-5p, hsa-miR-6779-5p, hsa-miR-26b-5p, hsa-miR-6807-5p, hsa-miR-6787-3p, hsa-miR-6727-3p, hsa-miR-20a-5p, hsa-miR-3652, hsa-miR-30c-1-3p, hsa-miR-6799-5p, hsa-miR-450b-5p, hsa-miR-329-3p, hsa-miR-498-5p, hsa-miR-7-2-3p, hsa-miR-6747-3p, hsa-miR-3689b-3p, hsa-miR-891a-3p, hsa-miR-1-3p, hsa-miR-106a-3p, hsa-miR-103a-3p, hsa-miR-17-5p, hsa-miR-369-3p,
hsa-miR-6504-3p, hsa-miR-324-3p, hsa-miR-1284, hsa-miR-744-5p, hsa-miR-377-3p, hsa-miR-383-3p, hsa-miR-10a-5p, hsa-miR-1301-3p, hsa-miR-1976, hsa-miR-603, hsa-miR-1245a, hsa-miR-6849-3p, hsa-miR-3688-5p, hsa-miR-519d-3p, hsa-miR-15a-5p, hsa-miR-921, hsa-miR-19b-3p, hsa-miR-545-3p, hsa-miR-6514-3p, hsa-miR-6833-3p, hsa-miR-6788-5p, hsa-miR-3689c, hsa-miR-5692c, hsa-miR-4295, hsa-miR-3941,
hsa-miR-3153, hsa-miR-497-5p, hsa-miR-320a-3p, hsa-miR-130a-3p, hsa-miR-328-3p, hsa-miR-95-5p, hsa-miR-424-5p, hsa-miR-2467-3p, hsa-miR-92b-3p, hsa-miR-450a-1-3p, hsa-miR-619-5p, hsa-miR-4728-5p, hsa-miR-92a-3p, hsa-miR-20b-5p, hsa-miR-6780a-5p, hsa-miR-887-5p, hsa-miR-4462, hsa-miR-4524b-5p, hsa-miR-3689a-3p, hsa-miR-425-5p, hsa-miR-195-5p, hsa-miR-4267, hsa-miR-6506-5p, hsa-miR-4753-5p, hsa-miR-362-3p,
hsa-miR-508-3p, hsa-miR-4778-3p, hsa-miR-6513-5p, hsa-miR-130b-3p, hsa-miR-484, hsa-miR-6722-5p, hsa-miR-485-5p, hsa-miR-7156-3p, hsa-miR-376a-3p, hsa-miR-5089-5p
